Organism: Escherichia coli K-12
Source: Gene Ontology annotations
Aspect: molecular function
Evidence codes: IDA direct assay; IEA electronic annotation

Genes annotated directly (3):
- rraB: enables, IDA PMID:16771842
- rraA: enables, IDA PMID:13678585; IEA
- ymdB (2'-O-acetyl-ADP-ribose deacetylase, regulator of RNase III activity): enables, IEA

Further genes annotated to more specific terms (1):
- rplD (50S ribosomal subunit protein L4)

GO term: ribonuclease inhibitor activity
Binds to and stops, prevents or reduces the activity of ribonuclease.
Identifier: GO:0008428
Synonyms: RNA nuclease inhibitor activity
Parent terms: is a nuclease inhibitor activity
Child terms with annotated genes: endoribonuclease inhibitor activity (4)
